Organism: Homo sapiens
Source: Harmonizome dataset CTD Gene-Chemical Interactions
Set type: chemical
Association: gene-chemical associations by manual literature curation
Measurement: association by literature curation

Genes (10):
CCL2, CCL3, IL1B, IL6, MAPK1, MAPK3, PDGFB, PDGFRB, TNF, TRPV1

Gene list: 5S,12R,18R-trihydroxy-6Z,8E,10E,14Z,16E-eicosapentaenoic acid
A leukotriene that has formula C20H30O5. (Chemical Entities of Biological Interest Ontology, CHEBI_81559)
Link: http://ctdbase.org/detail.go?type=chem&acc=C499823
